Organism: Danio rerio
Source: Alliance of Genome Resources disease annotations
Evidence codes: IEA electronic annotation

Associated genes (2):
- wacb (WW domain containing adaptor with coiled-coil b): implicated via orthology, IEA based on WAC (Hsa), wcy (Dme)
- waca (WW domain containing adaptor with coiled-coil a): implicated via orthology, IEA based on WAC (Hsa), wcy (Dme)

Disease: DeSanto-Shinawi syndrome
A syndrome that is characterized by global developmental delay apparent in infancy or early childhood and associated with characteristic dysmorphic facial features, such as broad forehead, depressed nasal bridge with bulbous nasal tip, and deep-set eyes and that has material basis in heterozygous mutation in the WAC gene on chromosome 10p11 or deletion at chromosome 10p12-p11.
Identifier: DOID:0081126
Synonyms: DESANTO-SHINAWI SYNDROME DUE TO WAC POINT MUTATION; DESSH; developmental delay, behavioral abnormalities, facial dysmorphism, and ocular abnormalities; Facial dysmorphism-developmental delay-behavioral abnormalities syndrome due to 10p11.21p12.31 microdeletion; Facial dysmorphism-developmental delay-behavioral abnormalities syndrome due to WAC point mutation; WAC-RELATED CONDITION
Parent terms: is a autosomal dominant disease; is a syndrome; is a Muscle Hypotonia; is a Developmental Disabilities; is a Eye Abnormalities; is a Craniofacial Abnormalities
